Organism: Mus musculus
Source: miEAA, miRTarBase mature

microRNAs (1):
- mmu-miR-26a-5p

microRNA set: Lysmd4
